MDH2 (Saccharomyces cerevisiae): relations recorded in curated interaction databases

MDH2 interacts with CCR4 (BioGRID) [PMID 29158339]; CHC1 (IntAct) [PMID 11805837]; FBP1 (BioGRID) [PMID 12730240]; RFC2 (IntAct/BioGRID) [PMID 11805837]; SSA1 (IntAct) [PMID 19536198, 23217712].